Organism: Homo sapiens
Source: Harmonizome dataset TargetScan Predicted Conserved microRNA Targets
Set type: microRNA
Association: target gene-microRNA associations predicted using conserved miRNA seed sequences
Measurement: association by computational motif search

Genes (294):
TMEM218 HOOK3 TCEAL8 MAST4 EPHA7 SRSF10 ALX1 CDC25A CELF4 ST3GAL6 PAQR3 RPP30 TSHZ3 ARHGAP19 CDH11 TCEA1 DCUN1D4 WDR26 WDR7 SNX24 IRF6 ZCCHC3 PARVA LTBP2 N4BP1
PPP2R2C GIT2 PARP8 DLGAP2 LAPTM4A TMEM47 DNA2 ZFTA PHKA2 ORMDL1 SUMO1 MYEF2 BEX2 ARHGAP35 UBE2D3 NAV3 OCIAD1 SRPRB TRAPPC8 GLIS3 RHO CLASP1 NKX2-4 WTAP ATOSB
GMCL1 TPM4 NR1H2 UPF2 DAB2 ARMCX2 NRP2 ANKRD28 FPGS SOX11 ANKRD13A STK4 RNF10 VPS39 SMG1 RAB5B AQP1 ZNF3 DDT TMED7 TLL1 SLC8A1 RAP1GAP LASP1 MAF1
STUM RNF150 SRSF7 DHX33 NCOA1 IGF2BP3 FN1 TGFB2 PTBP3 PFKM PELI3 TNKS PRR9 LHFPL5 MTPN UNC5A OPN1MW ABHD13 ADAMTSL1 PHOX2B RHOG CRKL RAD9A NDRG3 RAD18
FOXN3 GALNT2 SND1 GARIN3 DCAF12 TNRC6B SYNGR2 CACNG2 FBXO45 SLC22A23 PLK3 SLC30A4 PRRC2B GNAZ PPP4R3A SLC1A2 MUC21 VSTM2L KHK MID1 SLCO2B1 MAT2A CABP7 BOLL MAP3K13
CHMP7 SRGAP3 CD300LG XKRX DPYSL3 RING1 RAB1B ZNF287 WDR37 SLC35C1 SYN2 PPARD DCAF16 TSC22D2 MREG FAM117B KCTD5 DOCK5 RANBP2 KCTD9 ESRRG CPEB2 SLC20A1 PPP1R11 SAMD5
NFATC4 RSPO4 CNOT6 SEMA7A HIF1AN KLF12 DHX57 SOX4 FRMD4A SLC22A15 HMGB1 RALBP1 SOCS3 SREK1 HNRNPA3 KATNB1 STAM ZEB2 PCLO CHMP4C POGZ RNF26 FLNC CALM3 ITGB3
KDM4A CLTC HS2ST1 RBM15 SLC12A4 VTI1A DLGAP4 NCDN NAA15 TMEM121B SIN3A KIF3C FOXO3 LRRC8B ARFGEF2 MYADML2 RAP2B FGD6 ZC3H7B CLDN8 TBC1D15 DNAJA3 CALCR FAM234B LOXL4
MMP19 E2F3 MAVS ATXN1L UNC5D PAX5 PTP4A1 ULK1 KCNE5 GRSF1 NECAB1 NR2C2 CALN1 ACAP2 AFG2A ALKBH5 PCGF3 MTREX TMEM266 PPP1R9B ILDR2 STAG2 SLC6A17 DLG2 MIDEAS
FRMPD4 ATRX PPP6R2 CACNB1 ZNF704 FAM199X CBLN3 TLK1 TEAD1 UBR5 SRF PAQR7 LSM8 STMN3 MPRIP BICDL2 TMEM184B XPO4 KCNQ4 RAP2C DGKG SEMA6A SASH1 PATE2 BCL2L15
KSR2 REEP2 C6orf89 SUSD6 CNOT6L APBB2 NFIA ANKRD12 ATP13A3 KCNA6 WHRN SP1 FBXL16 PLCB3 HNRNPU CREBRF HSPB7 EARS2 BAHD1 HIPK2 AGPAT5 XIAP TPM3 PSKH1 SDK1
UTP25 SF1 HYCC2 MAP3K3 AFF2 WBP2 MEX3A CREBZF TANC2 TLK2 TENM1 LARP4B TSPYL5 CACNA1E PAG1 PPP1R16B SHB WASF2 NFAT5

Gene set: hsa-miR-320e
Link: http://www.targetscan.org/cgi-bin/targetscan/vert_70/targetscan.cgi?mirg=hsa-miR-320e
